Organism: Homo sapiens
Source: MSigDB 2026.2.Hs, KEGG MEDICUS pathways

Members (8):
- TNFRSF13B (TNF receptor superfamily member 13B)
- TNFRSF13C (TNF receptor superfamily member 13C)
- TNFSF13 (TNF superfamily member 13)
- TNFSF13B (TNF superfamily member 13b)
- TRAF2 (TNF receptor associated factor 2)
- TRAF3 (TNF receptor associated factor 3)
- TRAF5 (TNF receptor associated factor 5)
- TRAF6 (TNF receptor associated factor 6)

Gene set: KEGG_MEDICUS_REFERENCE_TNFSF13_TNFRSF13B_C_SIGNALING_PATHWAY
Pathway Definition from KEGG: TNFSF13/13B -> TNFRSF13B/C -> TRAF2/3/5/6. TNFSF13-TNFRSF13B/C signaling pathway. Pathway ID: N01801. Pathway type: Reference. Pathway class: nt06516 TNF signaling.
Exact source: N01801
